Disease: syndromic microphthalmia 5
Species: Mus musculus
Database: Alliance of Genome Resources disease annotations
Description: A syndromic microphthalmia characterized by unilateral or bilateral microphthalmia or clinical anophthalmia and variable additional features that has material basis in heterozygous mutation in the OTX2 gene on chromosome 14q22.3.
Identifier: DOID:0111806
Synonyms: ANOPHTHALMIA-MICROPHTHALMIA SYNDROME; MCOPS5; MCOPS5 RETINAL DYSTROPHY, EARLY-ONSET, WITH OR WITHOUT PITUITARY DYSFUNCTION,; OTX2-RELATED SYNDROMIC MICROPHTHALMIA; syndromic microphthalmia/anophthalmia due to OTX2 mutation; syndromic microphthalmia type 5
Parent terms: is a autosomal dominant disease; is a syndromic microphthalmia
Evidence codes: IEA electronic annotation

Associated genes (1):
- Otx2 (orthodenticle homeobox 2): implicated via orthology, IEA based on OTX2 (Hsa)
